Organism: Xenopus tropicalis
Source: Gene Ontology annotations
Aspect: molecular function
Evidence codes: IBA biological aspect of ancestor

Genes annotated directly: enables, IBA (17):
kcnk1, kcnk10, kcnk12, kcnk16, kcnk18, kcnk2, kcnk3, kcnk4, kcnk5, kcnk6, kcnk7, kcnk9, kcnt1, kcnt2, kcnt2l, LOC101731658, XB5727110

Further genes annotated to more specific terms (3):
kcnd2, kcnd3, kcnd1

GO term: outward rectifier potassium channel activity
Enables the transmembrane transfer of a potassium ion by an outwardly-rectifying voltage-gated channel. An outwardly rectifying current-voltage relation is one where at any given driving force the outward flow of K+ ions exceeds the inward flow for the opposite driving force.
Identifier: GO:0015271
Parent terms: is a voltage-gated potassium channel activity
Child terms with annotated genes: A-type (transient outward) potassium channel activity (3)
